microRNA set: DCST2
Species: Homo sapiens
Database: miEAA, miRTarBase mature

microRNAs (1):
- hsa-miR-335-5p
